Organism: Mus musculus (genes given as human orthologs)
Source: Harmonizome dataset Allen Brain Atlas Adult Mouse Brain Tissue Gene Expression Profiles
Set type: tissue
Association: gene-tissue associations by differential expression of gene across tissues
Measurement: gene expression by in situ hybridization

High expression (1528):
HIF3A, BRD10, GAL3ST3, WNT3, MPZL1, OS9, RAD9A, PHF3, RAI2, DEPDC5, CAPN15, CLEC16A, SON, STAP2, ATXN7L1, CA4, ADCY10, GPRC5C, PPDPF, FBXL18, PLEKHG6, PAPSS2, NCKAP5, ISX, NOBOX,
TMEM177, CDT1, PCGF2, FUNDC2, GABPB2, POP4, STK32B, NDUFB7, CNKSR3, GNA13, SMARCD2, TKFC, HYLS1, CDON, CCNI, OR51B6, UBN2, PATL1, PCDHGC3, NMNAT2, PAGR1, PCDHGA8, MORC2, TBC1D22B, GSAP,
WNK2, MPP7, GFM2, SMC6, CCNT2, HEATR5B, POGK, CIZ1, ZBTB42, ALOX5AP, RO60, FOXD3, ST3GAL2, INSM1, XKR7, DVL3, DOT1L, GSKIP, THOC2, OR4K1, TAF1C, TMC5, ZNF687, WDR82, PLCB3,
PEX10, ITCH, SLC25A53, TREML1, GLIPR1L2, ROBO3, DNM3, RNF43, C6orf136, XYLB, SRRT, THRAP3, CBLB, SLC25A19, SLC36A3, PMM2, ADCK2, NBR1, NUMA1, FERRY3, SPRYD7, DIDO1, RBMX, SUN1, CEP72,
HERPUD2, INPP5E, PEPD, KY, PTPRC, SLC7A8, KAT6A, KCTD12, STRN3, NAV2, ZBTB46, IL2RB, ECHDC1, WDR36, USP34, CNKSR1, CD300A, LHX1, GALNT13, ASPH, RIMS2, ECE1, PAPPA2, TMEM89, TCERG1,
MDK, KRT5, BDKRB1, GPR137C, SDF2L1, PPP1R10, EXPH5, RNF182, TEX13A, INCENP, ANKDD1B, H1-0, RHBDD1, TJP2, RP1L1, RUNDC3B, CRHR1, SYBU, PYCR1, NFIA, CNOT11, DAB1, APEX2, FGD3, PLA2G2F,
ANXA6, HDAC8, LOC100507656, CASR, TNC, TBX10, SHANK3, ZCCHC8, KRT39, KCNC1, PEX13, FOXA2, SMOX, TMEM120A, RASAL3, GAREM2, PXN, PTPN9, SAXO2, MS4A13, MAN2A2, EXOC3L2, SLCO5A1, ODF2, MTUS1,
TFF1, HBEGF, SPRY3, SIX2, CHD8, CRTC2, MYADM, SPATC1, KHNYN, CDH22, PLA2G5, TIMP4, PHACTR4, PLXDC1, ARFGAP1, SNAI1, NUP188, ACKR1, ARHGDIB, MYBPC3, COMMD7, SAMD8, BHLHA9, SLC35C1, TMEM132A,
SELENON, MTCH2, ZMIZ1, PLA2G2E, SLC22A4, LURAP1, MS4A1, ZIC2, TRIP13, SYNE2, CELF4, HOPX, GRIN2C, ANKRD53, EPHX3, SPATA31G1, ETV1, SPHK2, LRRC18, SRGAP2, TOLLIP, FAM117A, ARHGAP26, MRTFB, ROR2,
ZNF717, HECTD4, VPS9D1, SPMIP8, CYTH3, RPS6KA1, DEF8, SNED1, LYPLA2, SYNDIG1, KCNK4, ITGB1BP1, GDNF, PCDHGB4, PBX2, PTPRR, CAMKK2, CDC42EP4, EEF1AKMT1, MYPOP, SNAI2, BIRC2, COL18A1, ZC3H12B, GOLGA7B,
OTOG, CRTC1, PTPRM, CADM3, PTPN2, MST1R, DGKD, SHPRH, WSCD2, UBASH3B, TEX261, LRRTM3, AIFM3, CEP76, ROBO4, BRMS1, POLE4, PCDHGA9, SLC9A3, GIT2, GNAO1, TSPAN11, DPF3, ZNF322, KCNJ9,
IGLON5, ZNF317, PTPRZ1, RPRD2, FITM1, PSCA, SLC66A2, PCP2, SAXO5, KLHL3, CCR8, GFY, PON3, MAX, VGLL3, HEPACAM, FRS2, DAP, METRN, RCAN3, OR4E2, TRIOBP, GLDC, HPS4, PPM1D,
HIPK2, BTG1, SMARCAL1, TMEM230, SLC6A1, TMEM154, PTPRB, HTRA3, RFX4, NABP2, GDF10, MLLT6, MYL1, GNG13, LIN7A, TRIM25, TLX3, PLEKHD1, ST8SIA2, SIL1, RHBDF2, POLR1B, CDC42EP1, EHD2, PCDHAC2,
RHOD, FAAP100, SAP130, TESK1, TMEM145, PSORS1C2, PAXBP1, HOXB9, PAN2, AP1AR, PIWIL4, SLC40A1, PRDM14, MTSS1, SLC12A3, GTF2H2, TAFA3, PARP6, PGGT1B, SLC41A3, PLPP6, BRPF1, ATP2A3, NTN3, HOXD1,
RPP25L, LXN, TMC8, FOXP3, RGL3, NFIC, RDH11, ZNF560, ZDHHC6, ERC1, DRC5, MESP2, FOSL1, RUNX1T1, PELP1, DMRTB1, ELAVL3, DAO, VWA5B1, SNRK, SLC13A2, DARS1, FABP2, LCOR, SERINC2,
ANAPC11, GPC6, AIG1, SUSD6, UBL7, SLC12A7, ELOVL4, SYVN1, ZBTB22, HS3ST1, KIF3B, SSH2, TIGD5, LGR4, CDH18, DMRTC2, IL16, UBXN7, TMEM41A, ARK2N, SKI, DVL2, SFTPA1, CNR1, NFE2,
GRID2, CNTN6, STAC, GDPD1, TLE3, FAM107B, ARAP1, HOMER3, MMP25, KCNT1, SLC4A4, BATF2, TMEM174, CEP126, CCNK, SLC38A5, LRCH4, CASQ2, WDR76, STK17B, SEBOX, CXCL14, CALB2, NUMB, TTLL4,
DUSP5, CXCR3, TTLL3, SSC5D, ZDHHC14, SIKE1, TNFSF12, PER2, TATDN2, SYT12, RPGRIP1, HOXC5, ZNF608, PDP2, INPP5B, KANK2, PSD3, PRUNE2, CDKN1B, ARHGAP33, PBK, DNAJC12, THEM4, PCDHGB7, TEAD1,
SLC16A11, LALBA, CARD6, PCDHGA5, THAP12, TMEM100, EDNRB, CD248, ATP13A3, SYNPO, PKP3, PLCH2, INPP4A, PIGS, METAP2, TRIM3, BMAL1, LFNG, ITFG2, TTLL5, RAMP2, STK11, NHERF1, A4GNT, LGI4,
PIGK, RAB21, SFXN5, FKBP5, CHN2, SPOP, UNK, DCUN1D5, ICMT, MLPH, CDH15, IGFALS, TRIML1, ANKRD40, PWWP2A, ZNHIT6, EMC10, AADACL4, SYNE1, TMEM266, CCL13, PTCHD4, C1orf21, VASN, PSPC1,
TEX47, C20orf173, AVEN, C15orf61, GGACT, PDX1, SPTB, MCC, DTX1, AMER3, KCNIP4, TEP1, SIK2, MEX3D, KATNB1, YKT6, FMOD, ALS2, PCED1A, SEC61A1, PRX, LCAT, APPL2, CHD7, ITGA3,
CERK, SRI, TMEM91, SLC25A16, FAM107A, NEUROD1, C8A, RPRD1B, KRT4, FCGR1A, RNF19B, PRDM16, AFF1, IRF2BP1, HSD11B1, CDK16, FOXK2, ACER1, EFHB, PCGF1, SERPINB9, ETS1, DPP6, TCF20, ELOF1,
PCSK6, NRTN, PLEKHO2, BANF1, PPP6R2, ATP4B, CBLN1, SRL, GRXCR2, RLIG1, CREG1, ARHGEF37, CHERP, HTR1B, CA5B, AMBN, MRPS25, PIM1, PTPMT1, GRIK2, SCGB1A1, SNAPC4, KIT, COL7A1, ITPRIPL2,
RFX1, BRD2, PHACTR3, LHX5, HCFC1R1, RPH3A, PDE5A, PTAR1, ZBTB44, FZD7, VSIG4, COX11, ZFAND5, SLCO4A1, TFIP11, BOC, TAF4B, H4C16, RIMS3, MYBPC1, PITPNM1, PAX2, NKAIN4, SLC1A6, PIK3R3,
SCYL2, UNC5C, PDCL, ARHGAP5, DGKZ, KIRREL3, NPAS3, DIPK1B, CNBP, HES3, KCNIP1, PI16, PCDHGB2, CALHM2, DKK4, OPN3, NT5M, THAP2, IGF2BP2, PPP1R14B, RXYLT1, PAK2, ZNF710, USP24, ORAI3,
QRFP, PLAG1, CFL1, TMEM225, FZD1, GPR63, RETREG3, POLR3GL, LY6G6C, TSLIG3A, GPR108, HPCAL1, DIPK2A, GRM4, TYRP1, MPP3, PRKG1, ANKRD52, HSPA14, CNOT4, JARID2, MAD2L1BP, FOXP4, CBLL1, RRP1B,
CBLN3, PDHX, BRD9, GOLGA1, NAT8B, PCDHGA4, ATP6V0D2, MS4A3, NTN1, BCAR1, CUL3, MSANTD4, KCNK10, KCNK13, MIF, RELN, KISS1R, ETV4, PTGER4, SCNN1A, ABLIM1, GARIN1B, PCSK4, SH3GL1, TOR3A,
PPP1R17, SMG1, POLR3K, KCNA10, AKT2, TSPAN9, B3GALNT2, SIRPA, STK36, TMEM69, RPA3, VPS13B, SMARCD1, MPEG1, CHST4, MRPL49, RAB4A, KITLG, SLC25A18, CNTFR, ATN1, USP36, TAS2R40, ACSBG1, PAQR6,
COL5A1, CIRSR, ZFP36L1, LRRFIP1, PPM1B, HTRA1, NUFIP2, RALY, PALM, GOPC, LMX1B, TRPC3, RTEL1, CYP4F12, CYTL1, ASTN2, MYOD1, ARAP2, ADAM11, PDE9A, PCDHGA1, ZFP90, KRTAP13-2, VPS36, RAB5B,
ZNF473, TFAP2B, EFR3A, COX4I2, SHH, P2RX4, SEC14L2, EMC7, IMPDH1, TMEM243, GM2A, SLC35D1, RBM20, AMELY, SOBP, LRRC20, ADPRHL1, AGFG2, TIPE2, RNH1, LIN28A, PRAG1, CDK5R2, RSPH6A, MEGF10,
YIF1B, MLEC, PHC3, ERRFI1, POU2F1, NECTIN1, IFTAP, KCTD21, ACOT2, FHAD1, DUSP10, MORC4, SLC9A5, IFNGR2, HTR5A, KRT27, ZNF518A, RGMA, PROKR1, LRIG1, RAB3D, DGKG, MMP24, GID8, A2M,
TP53I11, BNIP5, LAPTM4B, HHATL, DGKK, SH2D4B, PLA2G2D, CD200R1L, TBCCD1, ZNF219, SELENOS, B3GNT5, MAPKAPK2, CLCA4, POLE2, PCBP4, CEP295NL, ANG, RAB43, NFE2L3, PRPF38B, SLC1A3, TRIL, ATP13A4, ADAM2,
SHOX2, RPS6KA5, KNDC1, SFRP5, DPY19L3, SAT1, FNBP1, SOS1, TOM1L1, SOX14, TLL1, TPST2, CGRRF1, BUD13, LHPP, CKAP4, ZNF316, LGR5, BCL6, TCOF1, UBTF, TRAF3IP3, ADAMTS4, EPHA2, GATA4,
DYRK1A, NEUROD2, TEX2, RNF181, HSF1, PSD2, IER3, ARHGAP31, DBP, CYP27A1, INTS11, TMEM47, CDK5RAP2, PRR29, GLI1, GDF11, PCDH9, SLC6A6, ARL11, SYTL3, FAR2, PPP2R5B, USP28, CTHRC1, MRPL9,
PIEZO1, ABCG1, MTCL1, COL4A5, PHLDB1, SCRN1, EPB41L1, RADIL, IRF5, POMC, KMT2A, MIA3, PES1, KCNN3, TGIF2, CLDN5, CTDSP1, NUP107, INIP, TRPT1, GNAQ, PNPLA3, SEC31B, TMEM37, PSEN2,
VIM, YPEL2, CCDC137, KLF3, EVA1C, NR1I2, SCNN1B, NWD1, SMC3, PTPN21, BARHL2, STMN2, SVIL, ST8SIA5, CCDC171, PTGER3, KIF16B, TOMM40, TM6SF1, RAD21, PCDHGB6, SNRNP200, ACR, PLA2G7, VMAC,
PCDHGA7, PAX9, ILF2, RHBDL3, SH2D1B, HERC3, CDK6, MTUS2, TRIR, JMJD1C, MAPK3, CIC, NKAIN1, PROK2, STRIP2, TSPAN4, GKN1, PCDHGA10, DCK, ZNF583, ZC3H4, ASIC1, RORA, MAPK13, TMC7,
NME3, SPHKAP, HHEX, TMEM204, TSSK1B, GJD4, PAN3, DEGS1, FGF7, SGMS1, JPH4, NMNAT1, STK35, DCTN1, JAGN1, PREX2, HEY2, KCTD2, ETV6, ZMAT3, TBX4, DHRS4, GSTM5, IL25, CDIN1,
PRSS57, APH1B, ARHGEF26, NR1D1, SCN2B, CRTAM, RMDN3, FAM78B, MYORG, HIPK3, NREP, IDE, RGS8, HELZ, OPRD1, HNRNPLL, WIZ, TIAM1, MRGPRG, FBXO24, IL9R, NFIX, CLDND1, EBF1, THSD7A,
ISY1-RAB43, KCTD18, SESTD1, ARHGEF19, JUP, SEPTIN2, GPR180, EFEMP2, MID1IP1, ELMOD3, SHISA6, USP49, HIPK1, EPS8L1, HBP1, TRIM29, GPD1, ARRB1, ZNF346, AP2A1, SPIN4, ZNF488, SPTY2D1, MNT, ZIC1,
PRSS33, USPL1, MARCHF4, GOLPH3, EXOC2, SMC1B, LINGO3, PTPN22, TRIO, SH3GL2, SETD2, HCN4, TSPAN31, FOXI2, SLC26A9, SLC35D4, CORO2B, TIE1, OAS2, GATA2, SH3BP1, ASRGL1, NCK1, HK2, MDFI,
IFT140, SLC2A10, CLEC11A, EXOC6B, IPO5, PCDHGB1, WASF3, CLCN1, NCOA2, TSPAN14, TMEM52, FIZ1, ZRANB1, ARHGAP20, ABHD3, APAF1, OR1N2, BEAN1, PLTP, LGR6, LY86, PUM2, DDX31, VPS26B, TMEM109,
PSIP1, ILDR1, PHTF2, TMTC1, WNT6, ADAMTS12, DCAF4, C16orf95, C12orf42, RBM8A, SLC20A2, TOB1, GPR37L1, RHPN2, E2F2, MSN, PHC2, TOMM40L, FOXH1, GCKR, RAF1, ITGA6, GRB7, G6PD, RYR1,
PGPEP1, SH3RF2, COL9A1, SLC6A17, ZNF526, RPE, EIF2AK2, MRGPRF, C14orf39, ZNF445, TNFRSF13B, NIPAL4, ECM2, KCNA6, STXBP5L, PAX6, CTBP2, FAM91A1, AQP4, FSTL4, TAS2R14, WHRN, ZNF775, ZNF865, EXOC7,
XKR8, NPR1, CRKL, MAZ, SH2B1, ADGRE5, TMX3, SOWAHB, ACAT1, FGF6, ANKRD22, NHSL1, ESAM, NTM, RAPGEF4, GATAD2A, PARP1, ZNF787, GCM1, SUV39H2, TCF4, LPAR2, PP2D1, TEN1, OSTN,
POU3F4, PCNX4, KDM6A, UBE2G1, MRC2, ZNF521, MYADML2, TMEM59L, ANKLE2, CCPG1, LKAAEAR1, SPINDOC, PPFIA1, SALL2, GALR3, TSPAN15, TXLNB, LPCAT3, TREH, MPIG6B, GLI2, SPATA13, ZNF12, RGS3, ADISSP,
PLA2G4D, SCNM1, CABLES1, ALKBH4, CXCR5, ATL2, EN2, INPP5A, DSC1, COL5A3, NCOR1, PPP1R16B, ZER1, SEL1L, SCX, RCOR2, NLRP10, RASGRP4, MFAP3L, ISG20, CD14, E2F7, NYAP2, DGCR2, MYO10,
THG1L, C8orf76, DDX5, ARMH4, TUBGCP4, LRCH1, MS4A2, TMEM151B, BCAR3, FLT3, PHKG1, MEPE, PYCR2, IL13, RHOJ, GRIA4, BICRA, RNF112, DAB2IP, FURIN, CDC42BPA, TST, KHDC4, AGAP3, ZKSCAN8,
TMEM108, UNC119B, AHR, CAMK2B, IBTK, PRR15, LAMTOR3, TMBIM1, GJC3, FAM124B, PTPN13, ATXN7, PIEZO2, SACK1A, C18orf32, SOAT1, TESC, LRP8, SLC19A1, WNT7A, SP110, CCDC88A, RPS6KB2, FAM161A, MIER3,
TKT, MLLT1, PLXNB2, TKTL1, OR13G1, KBTBD11, AUTS2, ZHX2, RASA3, FAHD1, WNT4, FOXI1, ZFYVE26, NEK2, DHX33, RASSF3, RTL4, LMBR1L, SI, MANSC4, IER3IP1, PLXDC2, DOCK9, MTG2, ZDHHC13,
KHSRP, LYG2, UEVLD, HORMAD2, GDF2, TBC1D4, SAMD14, ABTB1, DBI, CAPN10, RAB20, ASGR1, U2SURP, AAAS, CREB3L4, PRDX6, COL27A1, PHF2, IL17RD, FOXK1, PACSIN3, PRRG1, DHRS3, INPP1, KCNE3,
VARS2, IL24, CHST10, AMBRA1, CCDC28B, KMT2C, LUZP2, IFFO1, GRM1, RBM15B, FEZF2, MED27, PHF8, ARFRP1, PREX1, CPLX3, CDC20, MRPL53, GABRA6, RMND5A, TSSC4, PRM3, NUP62, MYCL, INSM2,
MAPKAPK3, ASB2, USP27X, CSDC2, RPSA, ESRP2, CATSPER1, POU2AF2, NDP, MSI1, TMT1B, MED12, EPN3, RPUSD4, NAAA, SMARCE1, ACAP3, C1QTNF12, NOTUM, PHACTR2, ZNF598, SNRNP40, SPMIP3, PPARD, SPATA46,
ST6GALNAC4, CENATAC, NCOA1, SPMIP10, SDC3, KCND3, CALCRL, OTUD7B, VPS33A, UPK2, PAX3, FNIP2, FGF8, ENDOV, GCFC2, TNFRSF1A, SNX22, PPP4R4, RHOBTB3, DDX4, TOB2, ALX4, AAMDC, CHRND, ZBTB5,
DIRAS2, UPK1A, POU5F1, RABGEF1, PIPOX, ID2, FAM78A, GJA5, MTM1, LRRC39, NEK1, SLC25A46, CRX, NEURL1, SLC7A10, ZNF14, ORAI2, CDC42BPB, ZCCHC24, MCEE, C1orf74, SCMH1, CALU, OCLN, DNAJC3,
CYP26B1, NOL11, GUCA1B, GZMH, CA7, ATF7IP, ZIC5, IMPG2, MCAM, PIGA, BFAR, HEYL, CHML, MAP3K14, OR4D5, COL1A2, STK10, SPSB1, RANBP10, ZBTB7B, BMPR1A, STX1B, CD28, SEPTIN3, SLC34A1,
DOCK5, TMEM135, CYB5D2, LSM2, SIGLEC9, CERCAM, UBXN11, GPAM, SMARCC2, ZFC3H1, PCDHGA3, PNPLA1, ST8SIA6, PROP1, CCDC92, CCND1, RPH3AL, DRG2, DNMT1, MOB4, PKHD1, TLCD3B, TSPAN8, HOXC13, OR5A1,
URB2, MICAL3, TRAT1, SAMD7, DPY19L2, FGF19, NOTCH3, LCP1, TMEM171, GORASP2, CYP4A22, PPARGC1B, GATA3, INTS6, PSMB2, MSX1, DUS3L, H2AZ2, C6orf141, PHYHIP, BCL7C, XRCC1, BTBD3, CHST14, PSTPIP1,
USP35, TMEM64, HNRNPU, FOXD4, DELE1, MREG, RAPGEFL1, CD70, TBL1X, FAM181B, WDFY3, LDB1, OSM, CD37, NRG2, DNASE2B, RNF8, SYNDIG1L, EIF1AX, SRRM4, COA5, FAM135B, TREML2, PTPRN2, GALNT6,
FREM1, LMNB2, BRF1, COX6B2, SLC26A3, TMEM44, HNRNPM, GNS, EYA3, MAMDC2, FDFT1, NUP153, KRT26, RICTOR, OR9A2, SOX9, CPSF7, ANKS6, JAM2, CSNK2A2, CKM, ADAMTSL1, ZFP92, ATP2B3, GTF3C4,
TAS1R2, MRPL17, FBXO42, SAXO6, H2BC7, ITGAL, PIGT, GJB5, FBXL5, LRRC32, POMT1, B4GALT5, EEPD1, IGFBP6, TMEM229A, PIP5K1B, DPP10, TRIB1, TTC4, PRRG2, NAALADL2, BPIFB2, SPATA3, MPV17L2, DDIT3,
PORCN, GNB5, VEGFA

Low expression (104):
CAMKK1, TMEM150A, RSAD1, ALDH1B1, MOSPD3, TRO, CACNA2D1, B3GALNT1, ST3GAL1, MYOT, EEF1B2, LRP3, MATK, PLD3, ANKRD28, FHL5, TMEFF1, SPDEF, BPIFB3, FBXO25, CASP4, UCHL1, GJB3, KCNB2, PCDH11X,
OPRL1, GSTM3, FCF1, RERG, CFAP20DC, SAMD5, C8orf34, RGS2, ARVCF, HIRIP3, ATP5MF, CDC25B, SEC24D, BIN1, SIPA1L2, ERAP1, HK1, HDAC5, CRTAC1, ALK, SNCA, CHURC1, CARMIL3, ANKRD6, GIMAP8,
GALNTL6, RDX, PSMA7, OLFM2, ARMCX2, MGAT4C, DYNLL1, H2AZ1, MAP3K10, LSS, LY6H, OBI1, RPL8, TBC1D14, NPHP1, NETO1, PPIA, COL24A1, FCHO2, METTL27, BLVRA, ACP7, ARF5, ZNF106, DUSP19,
NFKB2, ADH5, DYRK2, PRELID1, CAPN6, APC2, PTPRN, DENND1B, NECAB2, CELF5, GDF5, FRAT1, ADCK1, KCNIP2, ECSCR, FDPS, DCSTAMP, PDS5B, EPHA3, TRA2B, EXOSC5, GBP5, RGS4, HGF, IQCJ,
ACTL6B, RCN1, EIF3D, IRX3

Set: Paramedian lobule, granular layer
